cell fate determination (GO:0001709)
Drosophila melanogaster, FlyEnrichr library GO Biological Process GeneRIF Predicted zscore

Set type: genes predicted for the term from their co-expression with genes already linked to it

Genes (20):
Acn, Ada2a, Ada3, aPKC, ash2, Atac2, Brf, Cbp80, Dlip3, egg, FRG1, gammaTub23C, HnRNP-K, msl-2, pnut, pod1, Prp40, rump, TBPH, Wnt5
